# ZSCAN26 (zinc finger and SCAN domain containing 26)

Organism: Homo sapiens
Source: ChEA3 tissue library, urinary
Content: genes co-expressed with the factor in samples of this tissue

Co-expressed genes (300):
MTNAP1 SMARCE1 RBFOX2 ZNF214 ZKSCAN8 ZNF84 ZNF594 PLAGL1 NREP UBTD2 DZIP1 ZNF181 KLF12 ZNF300 ZNF510 TIGD7 SMAD9 NAALAD2 CDO1 MYH10 PNMA8A RP11-213G2.3 H2AZ2 CEP57 C5orf24
ZNF189 EIF3L GPC6 SKIC3 NAP1L1 KIAA1586 STMN1 CDON PCM1 ATXN7L3B ADGRL2 RECK GPRASP2 RARS2 ZNF184 PCDH18 ZNF286A BBS10 MTERF2 PGBD1 TXNDC16 NEK3 TMEM237 ZBED8L ZDHHC17
MIS12 GOPC TAF7 EPB41L2 HSF2 LCA5 GPBP1 ZNF146 ZNF449 ZMYM4 BCLAF1 HSDL1 FBN2 CEP95 CCDC8 TCAF1 EIF3M DACH1 MYEF2 LRCH2 TIA1 TCF12 CLIP3 FERMT2 KCTD7
EXTL2 RBMX EID1 MATR3 MED23 C11orf58 GPC3 PIP4K2B HMG20A SRSF3 NEO1 BRD8 CBX1 HNRNPH3 CDK5RAP2 ROBO2 MAPK1IP1L SRSF12 PHF10 CGGBP1 ADGRL3 SMARCA1 ARMC2 TSPYL4 HNRNPDL
HNRNPC MAP3K7 SPECC1L WASF1 ZNF180 ZSCAN12 ZNF354C AGTR2 PNN ZBTB26 PYGO1 KIAA0753 RPL6 AP3M2 ZNF521 CRNKL1 PRTG TCEAL8 TMEM263 ZSCAN9 MAGED2 NKAPD1 SMARCAD1 SART3 SIKE1
RPL5 C2CD5 CRISPLD1 ADD3 ALDH1A2 NR2C1 EDNRA SEPTIN11 COL21A1 ANKRD49 RFC1 DPY19L3 HDAC2 STOX1 HNRNPR YAE1 NCAM1 LARS1 ZKSCAN2 DNAJC18 MSH6 ARL14EP PHF3 LRRC17 GUCY1B1
EFNB3 CDC23 CPED1 SRSF7 CACHD1 USPL1 NASP PRPF39 DMTF1 SUPT3H THAP12 LSM14A HMGN1 NACA CBX5 NONO OCA2 MSANTD4 SULT1E1 ZNF10 MEST APEX1 C6orf118 SENP6 CADM1
ARL5B IL17RD RAD21 FAT4 LANCL2 ALX1 METTL3 GDF11 HMCN1 KLHL23 ZC3H13 PSIP1 ZNF260 TMEM98 PPWD1 C10orf88 ZFP28 ZBTB5 NID1 TSPAN3 ARHGAP20 EIF3E RABEP1 TCERG1 RAVER2
HMGN2 WT1 ZNF251 ANP32A CDC16 ZFP1 ZNF354A SCAF8 TUBE1 NUDT21 PEG3 MEIS1 SEPTIN6 RTL6 TRMT5 DACT1 HP1BP3 SEPTIN7 RFXAP FSTL1 NSA2 GPX7 PCDHB15 MPDZ EPHA7
GJA3 HEPH CPAP TSTD2 UTP14C DCP1B XRCC5 PNMA1 APPL2 RNMT HEATR6 EML4 PLRG1 PIBF1 ZNF22 HNRNPA2B1 RCN2 EXOSC9 GPX8 WTAP ASF1A CDH11 CNTN1 PRTFDC1 ZNF134
RBBP4 ZNF92 FUBP1 ZNF391 CEP120 SUPT7L ZNF334 SMARCA5 SMAD4 CTBP2 TTC17 GLI3 ZNF248 ZRANB2 GDAP1 RBM22 CNOT8 PPIL4 BRD7 BIVM ZBTB34 PJA2 RPL17 RIOK2 RPL23
BEX4 ZNF12 TAF9B ZNF112 PIAS1 SKA2 NOL11 UNC5C RPS15A COIL WDR48 USP51 RPS3A SMC3 NDN DENND5B IFT52 NUCKS1 ODC1 KIF15 RSL1D1 MOXD1 CCNJ TMEM100 ZBED5
